Organism: Homo sapiens
Source: Enrichr library Rummagene signatures
Set type: gene sets mined from supplementary tables of open-access papers
Resource: https://rummagene.com/

Labelled down (108):
AKAP9 ALDH3A2 ALDOA ALKBH6 AP1B1 APLP2 ARHGEF11 ARID1B ARL16 ATP2C2 BAIAP2 BAZ2B BCL2L12 BMP1 CALHM2 CCDC14 CD44 CD46 CD47 CDPF1 CLEC2D CLIP1 CLSTN1 CTNND1 DEPDC1
DESI1 DNMT3B DPM1 DPP7 EDRF1 ELMOD3 ENDOV EP400 ERI3 ETV4 EWSR1 EXOC7 FAM193B FIGNL1 FLNB FZD3 GALT GCAT GLYCTK GORASP1 GRHL1 GSN HPS1 ICAM2 IDH3A
INF2 IRF2 ITGA6 KIF13A KIFC3 LAS1L LRRC14 LSR MACF1 MATCAP1 MIGA2 MORF4L2 MPDU1 MTERF4 MYOF NAT9 NAV2 NCALD NDUFAF7 NEIL2 NF2 NUMB NUP88 PDLIM7 PICK1
PIGQ POMT1 PPP1R12A PRICKLE4 PSME3IP1 RAB6A RAB6C RAB6D RTN3 SAT1 SCRIB SLC2A8 SLK SLMAP SMUG1 SUN1 TBC1D5 TCF25 TCF7L2 TRAPPC6B TRMT1 TRMT2B TUT7 TYMP UPF3B
USO1 USP28 VEGFA VPS28 ZBTB38 ZFYVE27 ZGPAT ZNF707

Gene list: PMC9674345-elife-82006-supp2.xlsx-ESRP1 OL With SW480-Supplementary File 2 List Of Alternative Splicing Targets Both In ESRP1 Knocking Down H358 Line And SW480 EpCAMhi Lo Filtered By ΔPSI 0 1
Study: PMC9674345
